unsaturated fatty acid metabolic process
Sus scrofa, Gene Ontology annotations

The chemical reactions and pathways involving an unsaturated fatty acid, any fatty acid containing one or more double bonds between carbon atoms.

Identifier: GO:0033559
Synonyms: unsaturated fatty acid metabolism
Parent terms: is a fatty acid metabolic process
Child terms with annotated genes: unsaturated fatty acid biosynthetic process (27); prostanoid metabolic process (23); arachidonate metabolic process (33); linoleic acid metabolic process (6); lipoxin A4 metabolic process (4); lipoxin B4 metabolic process (1)
Aspect: biological process
Evidence codes: IEA electronic annotation

Genes annotated directly (1):
- ALOX12 (arachidonate 12-lipoxygenase, 12S type): involved in, IEA

Further genes annotated to more specific terms (57):
- GPX1 (glutathione peroxidase 1)
- ALOX15 (arachidonate 15-lipoxygenase)
- CYP2F1 (cytochrome P450 family 2 subfamily F member 1)
- PTGES2 (prostaglandin E synthase 2)
- ALOXE3 (arachidonate lipoxygenase 3)
- DECR2 (2,4-dienoyl-CoA reductase 2)
- CYP2G2 (cytochrome P450 family 2 subfamily G member 2)
- ALOX12B (arachidonate 12-lipoxygenase, 12R type)
- MGLL (monoglyceride lipase)
- LOC100739163 (glutathione S-transferase P-like)
- PTGS2 (prostaglandin-endoperoxide synthase 2)
- CYP2E1 (cytochrome P450 family 2 subfamily E member 1)
- PLA2G2F (phospholipase A2 group IIF)
- ALOX5 (arachidonate 5-lipoxygenase)
- CYP2D6 (cytochrome P450 family 2 subfamily D member 6)
- ELOVL5 (ELOVL fatty acid elongase 5)
- MIF (macrophage migration inhibitory factor)
- CYP2C301 (cytochrome P450 family 2 subfamily C member 301)
- CD74 (CD74 molecule)
- LOC100739741 (cytochrome P450 2C23-like)
- ELOVL2 (ELOVL fatty acid elongase 2)
- DAGLA (diacylglycerol lipase alpha)
- SCD (stearoyl-CoA desaturase)
- AKR1B1 (aldo-keto reductase family 1 member B)
- CYP2C33 (cytochrome P450 family 2 subfamily C member 33)
- BDKRB1 (bradykinin receptor B1)
- ELOVL7 (ELOVL fatty acid elongase 7)
- CYP2B6B (cytochrome P450 family 2 subfamily B member 6B)
- CYP2C297 (cytochrome P450 family 2 subfamily C member 297)
- CYP2U1 (cytochrome P450 family 2 subfamily U member 1)
- PTGIS (prostaglandin I2 synthase)
- TNFRSF1A (TNF receptor superfamily member 1A)
- EPHX1 (epoxide hydrolase 1)
- PRXL2B (peroxiredoxin like 2B)
- TBXAS1 (thromboxane A synthase 1)
- PTGES3 (prostaglandin E synthase 3)
- HPGDS (hematopoietic prostaglandin D synthase)
- CYP2C42 (cytochrome P450 family 2 subfamily C member 42)
- PTGS1 (prostaglandin-endoperoxide synthase 1)
- FADS3 (fatty acid desaturase 3)
- PTGR1 (prostaglandin reductase 1)
- ELOVL4 (ELOVL fatty acid elongase 4)
- CYP1B1 (cytochrome P450 family 1 subfamily B member 1)
- ALOX15B (arachidonate 15-lipoxygenase type B)
- ELOVL6 (ELOVL fatty acid elongase 6)
- AKR1C2 (putative aldo-keto reductase family 1 member C2)
- PNPLA8 (patatin like phospholipase domain containing 8)
- CTHRC1 (collagen triple helix repeat containing 1)
- FADS2 (fatty acid desaturase 2)
- PTGDS (prostaglandin D2 synthase)
- GPX4 (glutathione peroxidase 4)
- ELOVL3 (ELOVL fatty acid elongase 3)
- AKR1C1 (aldo-keto reductase family 1, member C1)
- AKR1C3 (aldo-keto reductase family 1 member C3)
- PTGR2 (prostaglandin reductase 2)
- ACOX1 (acyl-CoA oxidase 1)
- ELOVL1 (ELOVL fatty acid elongase 1)
